# CTBP1 (C-terminal binding protein 1) (part 3 of 3)

Organism: Homo sapiens
Source: GTRD 20.06
Method: at least one ChIP-seq meta-cluster of the factor in the promoter, -1000 to +100 bp from the transcription start site

Bound genes, continued:
NOXA1, NOXO1, NPHP1, NPHS1, NPIPB2, NPL, NPLOC4, NPM1, NPRL3, NPTXR, NPW, NQO1, NQO1-DT, NR1D2, NR1H2, NR1H3, NR2C2, NR2F1, NR2F2, NR2F6, NR3C1, NR3C2, NR4A2, NR6A1, NRAD1,
NRARP, NRBP1, NRBP2, NRF1, NRG2, NRG3, NRIP1, NRIP3, NRIP3-DT, NRL, NRN1L, NRP1, NRP2, NRSN2, NRTN, NRXN1, NRXN2, NSA2, NSD1, NSD2, NSFL1C, NSG1, NSL1, NSMAF, NSMCE1,
NSMCE1-DT, NSMCE2, NSMF, NSUN2, NSUN3, NSUN5, NT5C, NT5C2, NT5DC3, NT5M, NTM-AS3, NTMT1, NTN4, NTNG1, NUAK1, NUB1, NUBP2, NUBPL, NUCB1, NUCB1-AS1, NUDT1, NUDT13, NUDT16L1, NUDT18, NUDT19,
NUDT3, NUDT4, NUDT5, NUDT9, NUF2, NUFIP2, NUMA1, NUP107, NUP155, NUP188, NUP210, NUP214, NUP37, NUP43, NUP50, NUP50-DT, NUP54, NUP58, NUP85, NUP98, NUS1, NUTM1, NUTM2A-AS1, NXF1, NXN,
NXNL2, NXPH3, NXT2, NYAP1, OAF, OAT, OAZ1, OAZ3, OBSL1, OCLN, OCRL, ODAD1, ODAM, ODAPH, ODR4, OGDH, OGFOD2, OGFOD3, OGFR, OGN, OGT, OLA1, OLFM1, OLFM2, OLFML3,
OMA1, OPA1, OPRL1, OPTN, OR10S1, OR1X1P, OR1X5P, ORAI1, ORC3, ORC4, ORMDL1, ORMDL1P1, ORMDL3, OS9, OSBP2, OSBPL10, OSBPL1A, OSBPL5, OSBPL6, OSBPL7, OSBPL8, OSGEPL1, OSGEPL1-AS1, OSGIN2, OST4,
OSTF1, OSTM1, OTUB1, OTUD1, OTUD6B, OTUD6B-AS1, OTUD7A, OTUD7B, OTULIN, OTULIN-DT, OTX1, OVOL1, OVOL2, OXCT1, OXLD1, OXNAD1, OXR1, OXSM, OXTR, P2RX5, P2RY6, P3H1, P3H2, P3H2-AS1, P4HA2,
P4HTM, PA2G4, PAAF1, PABIR1, PABPC1, PABPC4, PACC1, PACRG, PACSIN1, PACSIN2, PACSIN3, PADI4, PAFAH1B1, PAFAH1B2, PAFAH1B3, PAFAH2, PAGR1, PAH, PAIP1, PAK1, PAK1IP1, PAK4, PALB2, PALM, PALS2,
PAM, PAN2, PAN3, PANK1, PANK1-AS1, PANK2, PANO1, PAOX, PAQR3, PAQR4, PAQR9, PAQR9-AS1, PARD3, PARD6A, PARD6B, PARG, PARGP1, PARK7, PARL, PARN, PARP1, PARP10, PARP12, PARP16, PARP2,
PARP6, PARPBP, PARS2, PARVB, PATL1, PATZ1, PAWR, PAX6, PAXBP1, PAXIP1, PAXIP1-DT, PBK, PBRM1, PBX1, PBX3, PBX4, PCAT19, PCBD2, PCBP1-AS1, PCBP2, PCBP3, PCCB, PCDH1, PCDHB10, PCDHB9,
PCDHGB1, PCED1B, PCF11, PCGF3-AS1, PCGF5, PCID2, PCLAF, PCMT1, PCNA, PCNX2, PCNX3, PCOLCE, PCOLCE-AS1, PCOTH, PCSK1N, PCSK6, PCSK6-AS1, PCSK7, PCTP, PCYOX1L, PCYT2, PDAP1, PDCD2, PDCD2L, PDCD5,
PDCD6, PDCD6IPP2, PDCD7, PDCL3, PDE11A, PDE1B, PDE2A, PDE2A-AS1, PDE4A, PDE5A, PDE6D, PDE8A, PDF, PDGFA, PDGFA-DT, PDGFB, PDGFRB, PDHX, PDIA3, PDIA4, PDIA6, PDIK1L, PDK1, PDK3, PDLIM1,
PDLIM5, PDP1, PDPR2P, PDS5A, PDS5B, PDXDC1, PDXDC2P, PDXDC2P-NPIPB14P, PDXK, PDXP, PDXP-DT, PDZD2, PDZD7, PDZD8, PDZRN3, PEAK1, PEBP4, PECR, PEDS1, PEDS1-UBE2V1, PEG10, PELI1, PELI2, PEPD, PER2,
PER3, PET100, PET117, PEX1, PEX11B, PEX11G, PEX12, PEX3, PEX5L, PEX5L-AS2, PFDN1, PFDN2, PFDN4, PFKFB2, PFKFB3, PFKFB3-AS1, PFKM, PFKP, PFN2, PGAM1, PGAM5, PGAP2, PGAP3, PGAP4, PGAP6,
PGBD2, PGBD5, PGD, PGGT1B, PGP, PHACTR2, PHACTR4, PHAF1, PHAX, PHB1, PHB2, PHC1, PHC2, PHETA1, PHF1, PHF10, PHF12, PHF13, PHF19, PHF2, PHF21A, PHF23, PHF3, PHF6, PHF7,
PHGR1, PHKG2, PHLDA1, PHLDA3, PHLDB1, PHLPP2, PHPT1, PHRF1, PHTF2, PHYH, PI16, PI4K2A, PI4KA, PIAS3, PIAS4, PIBF1, PICALM, PICK1, PIERCE1, PIERCE2, PIEZO1, PIGA, PIGB, PIGBOS1, PIGF,
PIGG, PIGH, PIGK, PIGL, PIGM, PIGP, PIGU, PIGX, PIGZ, PIH1D1, PIH1D2, PIK3AP1, PIK3C2G, PIK3IP1, PIK3R1, PIK3R2, PIK3R3, PIK3R4, PIK3R5, PIKFYVE, PIM1, PIM3, PIN1, PIN1-DT, PINK1,
PINX1, PIP4K2C, PIP4P2, PIP5K1B, PIP5KL1, PIPOX, PIR, PISD, PITPNA-AS1, PITPNB, PITPNC1, PITPNM1, PITPNM2, PITRM1, PITX1, PITX3, PIWIL4, PKD1, PKD1L2, PKD1P6, PKIB, PKIG, PKM, PKMYT1, PKN1,
PKN2, PKN3, PKNOX1, PKP1, PKP2, PKP3, PKP4, PKP4-AS1, PLA2G4B, PLA2G4D, PLA2G6, PLAAT3, PLAG1, PLAGL1, PLAT, PLCB2, PLCB4, PLCD1, PLCG1, PLCXD1, PLCXD2, PLD1, PLD3, PLD6, PLEC,
PLEKHA4, PLEKHA6, PLEKHA8, PLEKHB1, PLEKHF1, PLEKHF2, PLEKHG2, PLEKHG4, PLEKHG5, PLEKHG7, PLEKHH1, PLEKHJ1, PLEKHM3, PLEKHO1, PLOD2, PLOD3, PLPP3, PLPP6, PLRG1, PLS1, PLXDC1, PLXNB2, PLXNB3, PLXNC1, PLXND1,
PMEPA1, PMF1, PMF1-BGLAP, PMP22, PMPCB, PMS1, PNKD, PNLIPRP1, PNMA1, PNMA8C, PNMT, PNN, PNO1, PNPLA1, PNPLA3, PNPLA4, PNPLA7, PNPLA8, PNPT1, PNRC1, POC1A, POC5, PODXL, POFUT3, POFUT4,
POGK, POGLUT2, POGZ, POLA2, POLD1, POLD2, POLD3, POLDIP2, POLDIP3, POLE, POLE4, POLG2, POLH, POLK, POLQ, POLR1A, POLR1B, POLR1C, POLR1F, POLR1H, POLR1HASP, POLR2C, POLR2D, POLR2E, POLR2I,
POLR2J, POLR2J3-UPK3BL2, POLR2J4, POLR2K, POLR2L, POLR3A, POLR3B, POLR3C, POLR3E, POLR3F, POLR3GL, POM121, POM121C, POMGNT2, PON2, PON3, POP4, POPDC3, POR, POT1, POU2F1, POU2F2, POU2F3, POU3F1, POU4F1,
PPA1, PPARD, PPARGC1B, PPCS, PPDPF, PPEF1, PPFIA1, PPFIA3, PPFIA4, PPFIBP2, PPHLN1, PPIAP30, PPID, PPIF, PPIG, PPIH, PPIL3, PPIL4, PPIL6, PPIP5K2, PPM1A, PPM1F, PPM1H, PPM1K, PPM1K-DT,
PPM1L, PPM1N, PPOX, PPP1CA, PPP1CB, PPP1CC, PPP1R10, PPP1R11, PPP1R12A, PPP1R12B, PPP1R12C, PPP1R13B, PPP1R13B-DT, PPP1R14B, PPP1R15A, PPP1R15B, PPP1R16A, PPP1R17, PPP1R21, PPP1R26, PPP1R37, PPP1R3C, PPP1R3D, PPP1R42, PPP1R8,
PPP1R9B, PPP2CB, PPP2R2A, PPP2R2D, PPP2R3B, PPP2R5A, PPP2R5C, PPP2R5D, PPP3R1, PPP4R1, PPP4R4, PPP5C, PPP5D1P, PPP6R1, PPP6R3, PPT1, PPTC7, PPWD1, PRAME, PRAME-AS, PRCP, PRDM1, PRDM10-DT, PRDM11, PRDM2,
PRDM4, PRDX1, PRDX5, PRECSIT, PRELID3A, PREP, PREPL, PREX1, PRG2, PRICKLE1, PRICKLE2, PRICKLE3, PRICKLE4, PRKAA1, PRKAB2, PRKACA, PRKACB, PRKAG2, PRKAR1A, PRKAR2B, PRKCA, PRKCD, PRKCE, PRKCH, PRKCSH,
PRKD2, PRKDC, PRKG1-AS1, PRKG2, PRKG2-AS1, PRKN, PRKRIP1, PRKX, PRLH, PRLR, PRMT2IP, PRMT3, PRMT5, PRMT5-DT, PRMT7, PRNP, PRO1804, PROCA1, PRODHLP, PROM2, PROS1, PROSER1, PROSER2, PROSER2-AS1, PRPF18,
PRPF31, PRPF6, PRPSAP1, PRPSAP2, PRR12, PRR16, PRR5, PRR9, PRRC2A, PRRC2C, PRRG1, PRRG2, PRRT1B, PRRT3, PRSS16, PRSS2, PRSS22, PRSS27, PRSS3, PRSS30P, PRSS35, PRSS36, PRSS3P1, PRUNE1, PRXL2B,
PRXL2C, PSAP, PSCA, PSD2-AS1, PSEN2, PSG4, PSIP1, PSMA1, PSMA3-AS1, PSMA7, PSMB1, PSMB4, PSMB6, PSMB7, PSMB9, PSMC1, PSMC2, PSMC4, PSMD11, PSMD12, PSMD14, PSMD14-DT, PSMD2, PSMD3, PSMD6,
PSMD8, PSMD9, PSME3, PSMF1, PSMG3, PSMG3-AS1, PSMG4, PSORS1C1, PSPH, PSTK, PTAR1, PTBP1, PTBP2, PTBP3, PTCD1, PTCH1, PTDSS2, PTGER1, PTGER2, PTGFRN, PTGIR, PTGR3, PTH1R, PTHLH, PTK2,
PTK6, PTK7, PTMA, PTP4A1, PTPDC1, PTPN18, PTPN21, PTPRA, PTPRB, PTPRF, PTPRJ, PTPRK, PTPRN2, PTPRS, PTPRU, PTTG1IP, PUDP, PUF60, PUM1, PUM2, PURA, PURG, PUS1, PUS7, PUSL1,
PVRIG, PWP1, PWWP2A, PXK, PXMP2, PXN, PXT1, PXYLP1, PYCR1, PYCR2, PYCR3, PYGL, PYGM, PYGO2, PYROXD1, PYROXD2, PYURF, QDPR, QKI, QRFP, QRICH1, QSER1, QTMAN, QTRT2, R3HCC1,
R3HCC1L, RAB10, RAB11A, RAB11FIP3, RAB11FIP4, RAB12, RAB14, RAB18, RAB1A, RAB22A, RAB27A, RAB28, RAB2A, RAB2B, RAB30, RAB30-DT, RAB31, RAB36, RAB39B, RAB3IL1, RAB3IP, RAB3IP-DT, RAB40C, RAB4A, RAB4A-AS1,
RAB5A, RAB5C, RAB5IF, RAB6A, RAB6B, RAB8A, RAB8B, RABAC1, RABEP1, RABEP2, RABGAP1L, RABGAP1L-DT, RABGEF1, RABGGTB, RABIF, RABL3, RABL6, RAC2, RAC3, RACK1, RAD1, RAD17, RAD18, RAD23A, RAD23B,
RAD50, RAD51AP1, RAD51B, RAD51C, RAD52, RAD54B, RAD54L, RADIL, RAE1, RAET1L, RAF1, RAI1, RAI14, RALA, RALB, RALGAPA2, RALGDS, RALGPS1, RALGPS2, RALY, RAMP3, RAN, RANBP9, RAP1A, RAP1B,
RAP1GAP, RAP2B, RAP2C, RAP2C-AS1, RAPGEF1, RAPGEF2, RAPGEF3, RAPGEFL1, RAPH1, RARA, RARB, RARS1, RARS2, RASA1, RASA2, RASA3, RASA4, RASAL2, RASAL2-AS1, RASGEF1C, RASGRF1, RASGRP2, RASIP1, RASL11A, RASSF1,
RASSF1-AS1, RASSF7, RASSF8, RASSF8-AS1, RAVER2, RBBP4, RBBP5, RBBP6, RBBP8, RBBP8NL, RBBP9, RBFA, RBFOX2, RBIS, RBL1, RBL2, RBM10, RBM15B, RBM17, RBM18, RBM19, RBM20, RBM22, RBM23, RBM27,
RBM27-POU4F3, RBM28, RBM3, RBM39, RBM42, RBM45, RBM47, RBM48, RBM6, RBM8A, RBPJ, RBSN, RBX1, RC3H2, RCAN1, RCC1, RCC2, RCE1, RCHY1, RCL1, RCN2, RCOR1, RCOR3, RCSD1, RDH10,
RDH10-AS1, RDH11, RDH13, RECQL, RECQL4, RECQL5, REEP5, RELN, RELT, REPS1, REPS2, RER1, RERE, RESF1, RET, RETREG1, REXO4, RFC4, RFC5, RFFL, RFT1, RFTN1, RFX1, RFX2, RFX3,
RFX7, RFXANK, RFXAP, RGCC, RGL1, RGMA, RGP1, RGPD2, RGPD8, RGR, RGS10, RGS12, RGS14, RGS19, RGS2, RGS20, RGS3, RGS5, RGS6, RGS9, RHAG, RHBDF1, RHBDF2, RHCE, RHD,
RHEB, RHEBL1, RHOB, RHOBTB1, RHOBTB2, RHOBTB3, RHOC, RHOF, RHOH, RHOT1, RHOT2, RHPN1, RHPN1-AS1, RHPN2, RIC8A, RIC8B, RIF1, RIIAD1, RILP, RILPL2, RIMBP3, RIMKLB, RIMS1, RINL, RIOX2,
RIPK1, RIT1, RLIG1, RMC1, RMDN2, RMDN3, RMND1, RMND5A, RMND5B, RMP24, RN7SK, RN7SKP123, RN7SKP168, RN7SKP192, RN7SKP4, RN7SL108P, RN7SL160P, RN7SL211P, RN7SL3, RN7SL30P, RN7SL326P, RN7SL346P, RN7SL371P, RN7SL443P, RN7SL45P,
RN7SL496P, RN7SL525P, RN7SL672P, RN7SL68P, RN7SL692P, RN7SL698P, RN7SL736P, RN7SL75P, RN7SL784P, RN7SL832P, RNA5S17, RNA5SP155, RNA5SP160, RNA5SP283, RNA5SP324, RNA5SP60, RNA5SP89, RNA5SP96, RNASE11, RNASE7, RNASEH2A, RNASEH2B, RNASEH2C, RNF103, RNF103-CHMP3,
RNF113A, RNF114, RNF115, RNF130, RNF14, RNF144A, RNF145, RNF150, RNF157, RNF166, RNF168, RNF170, RNF183, RNF187, RNF19A, RNF19B, RNF207, RNF213, RNF214, RNF216, RNF216P1, RNF217, RNF227, RNF34, RNF38,
RNF4, RNF43, RNF7, RNF8, RNFT1, RNFT1-DT, RNFT2, RNH1, RNLS, RNPEP, RNPS1, RNU1-108P, RNU1-19P, RNU11, RNU2-19P, RNU2-2, RNU2-37P, RNU2-52P, RNU2-6P, RNU4-1, RNU4-2, RNU4ATAC, RNU5A-1, RNU5E-6P, RNU5F-1,
RNU6-1013P, RNU6-1039P, RNU6-1055P, RNU6-1105P, RNU6-1115P, RNU6-1158P, RNU6-1160P, RNU6-1216P, RNU6-1220P, RNU6-169P, RNU6-197P, RNU6-497P, RNU6-559P, RNU6-563P, RNU6-616P, RNU6-707P, RNU6-800P, RNU6-813P, RNU6-821P, RNU6-925P, RNU6ATAC34P, RNU7-1, RNU7-124P, RNU7-27P, RNU7-55P,
RNVU1-14, RNVU1-15, RNVU1-19, RNVU1-2, RNVU1-22, RNVU1-27, RNVU1-28, RNVU1-32, RNVU1-4, RNVU1-6, RNY3, RNY3P2, RNY4, RO60, ROBO1, ROBO3, ROCK1, ROCK1P1, ROGDI, ROMO1, ROR1, ROR2, RORA, RPA1, RPAP1,
RPGRIP1, RPH3AL, RPIA, RPL10A, RPL10P15, RPL12, RPL12P25, RPL14, RPL15, RPL17, RPL17-C18orf32, RPL18, RPL18A, RPL18AP4, RPL21P116, RPL21P67, RPL22, RPL22L1, RPL23AP21, RPL26L1, RPL26L1-AS1, RPL27, RPL27A, RPL29, RPL3,
RPL31P24, RPL32, RPL32P3, RPL32P30, RPL35AP, RPL35P5, RPL36, RPL36AL, RPL36AP21, RPL36P10, RPL37, RPL37AP9, RPL38, RPL39L, RPL41, RPL5, RPL5P28, RPL5P7, RPL6, RPL7A, RPL7L1, RPL7L1P8, RPL7P25, RPL7P50, RPL8,
RPL9P14, RPN1, RPN2, RPRD1B, RPS12, RPS14, RPS15, RPS16, RPS17, RPS18, RPS19, RPS20P28, RPS20P29, RPS21, RPS21-DT, RPS24, RPS26, RPS27A, RPS27AP4, RPS27L, RPS2P36, RPS2P37, RPS5, RPS6KA4, RPS6KA5,
RPS6KB2, RPS6KC1, RPS6KL1, RPS7, RPSAP31, RPTOR, RRAD, RRAGA, RRAGC-DT, RRAS, RRAS2, RREB1, RRM1, RRP1, RRP12, RRP15, RRP1B, RRS1, RRS1-DT, RSAD1, RSF1, RSL1D1, RSL24D1, RSPH1, RSPH1-DT,
RSPH14, RSRC1, RSRC2, RTBDN-AS1, RTEL1, RTEL1-TNFRSF6B, RTF2, RTKN2, RTL10, RTN1, RTN2, RTN3, RTN4, RTN4R, RTN4RL1, RTTN, RUBCN, RUFY1, RUFY3, RUNDC3A, RUNX2, RUSC1, RUSC2, RUSF1, RUSF1-DT,
RUVBL1, RUVBL1-AS1, RWDD1, RWDD3, RWDD3-DT, RXRA, RYK, RYR1, S100A10, S100A14, S100A16, S100A2, S100A5, S100PBP, S100Z, SAAL1, SAC3D1, SACK1A, SACM1L, SAFB, SAFB2, SALL4, SAMD11, SAMD3, SAMD4A,
SAMD4B, SAMD5, SAMM50, SANBR, SAP30, SAP30-DT, SAP30BP, SAPCD2, SAR1A, SAR1B, SARAF, SARM1, SART1, SASH1, SATB2, SATB2-AS1, SAXO1, SAXO4, SAXO5, SAYSD1, SBDS, SBF1, SBF2, SBF2-AS1, SBK1,
SC5D, SCAANT1, SCAF11, SCAF8, SCAI, SCAMP2, SCAMP5, SCAND1, SCAND3, SCAP, SCAPER, SCARB2, SCARNA16, SCARNA17, SCART1, SCAT1, SCAT2, SCD, SCFD1, SCG3, SCG5, SCGB1A1, SCGB1C1, SCGB1D2, SCLT1,
SCLY, SCMH1, SCML2, SCN1A, SCN1B, SCN4B, SCN7A, SCN8A, SCN9A, SCNN1A, SCNN1G, SCO1, SCOC, SCP2, SCRIB, SCRN2, SCTR-AS1, SCUBE1-AS1, SCYL1, SDAD1, SDAD1P1, SDC1, SDC2, SDCCAG8, SDF2L1,
SDF4, SDHAF1, SDHAF3, SDHAP2, SDHAP3, SDK1, SDK2, SEC13, SEC14L1, SEC14L2, SEC1P, SEC22B, SEC22C, SEC24B, SEC24B-AS1, SEC24C, SEC31A, SEC62, SEC63, SECISBP2, SECISBP2L, SEH1L, SELENBP1, SELENOH, SELENOM,
SELENOS, SELENOW, SELL, SELPLG, SEMA3B, SEMA3C, SEMA3D, SEMA3F, SEMA3G, SEMA4D, SEMA5B, SEMA6A, SEMA7A, SENP1, SENP5, SEPHS1, SEPTIN1, SEPTIN10, SEPTIN4, SEPTIN5, SEPTIN7P13, SEPTIN7P2, SEPTIN8, SEPTIN9, SERGEF,
SERINC3, SERINC4, SERP1, SERPINB1, SERPINB6, SERTAD2, SESN1, SESN3, SET, SETBP1, SETD3, SETD5, SETD6, SETDB1, SETDB2, SF3A1, SF3A2, SF3A3, SF3B2, SF3B3, SF3B6, SFMBT1, SFR1, SFRP5, SFSWAP,
SFT2D2, SFT2D3, SGCA, SGCE, SGF29, SGIP1, SGK3, SGPL1, SGSM1, SGSM3, SH2B1, SH2B2, SH2D3C, SH2D5, SH2D6, SH2D7, SH3BGR, SH3BP1, SH3BP5, SH3GL1, SH3GLB1, SH3TC2, SH3TC2-DT, SH3YL1, SHANK2,
SHARPIN, SHCBP1L, SHF, SHISA5, SHISA9, SHLD2, SHMT1, SHOC2, SHOX2, SHROOM1, SIAH1, SIAH2, SIDT2, SIGLEC17P, SIGLECL1, SIK2, SIN3A, SIPA1L1, SIRAL2, SIRPB3P, SIRPG-AS1, SIRT1, SIRT2, SIRT5, SIVA1,
SIX5, SKA1, SKA3, SKAP2, SKIC2, SKIC3, SKIC8, SKIL, SKP1, SKP2, SLBP, SLC11A2, SLC12A2, SLC12A2-DT, SLC12A6, SLC12A8, SLC16A1, SLC16A3, SLC16A5, SLC18B1, SLC19A1, SLC19A3, SLC1A4, SLC1A5, SLC20A1,
SLC20A2, SLC22A11, SLC22A14, SLC22A17, SLC22A5, SLC24A1, SLC25A1, SLC25A15, SLC25A22, SLC25A24, SLC25A25, SLC25A28, SLC25A29, SLC25A36, SLC25A37, SLC25A39, SLC25A4, SLC25A42, SLC25A44, SLC25A45, SLC25A5, SLC25A5-AS1, SLC25A51, SLC25A53, SLC26A5,
SLC26A8, SLC27A1, SLC27A2, SLC27A4, SLC27A5, SLC28A2-AS1, SLC29A2, SLC2A1, SLC2A1-DT, SLC2A11, SLC2A4RG, SLC2A8, SLC2A9-AS1, SLC30A4, SLC30A6, SLC30A6-DT, SLC31A2, SLC33A1, SLC35A1, SLC35A3, SLC35B1, SLC35B3, SLC35D4, SLC35E1, SLC35E2B,
SLC35E4, SLC35F3, SLC35G1, SLC36A1, SLC37A3, SLC38A1, SLC38A10, SLC38A12, SLC38A2, SLC38A2-AS1, SLC38A4-AS1, SLC38A6, SLC39A1, SLC39A11, SLC39A13, SLC39A3, SLC39A8, SLC39A9, SLC3A2, SLC44A1, SLC44A2, SLC45A4, SLC46A3, SLC48A1, SLC4A1AP,
SLC4A8, SLC4A8-AS1, SLC51B, SLC5A3, SLC60A1, SLC60A2, SLC60A2-DT, SLC66A1, SLC66A3, SLC67A1, SLC6A4, SLC6A6, SLC71A3P, SLC7A1, SLC7A11, SLC7A7, SLC7A8, SLC8A2, SLC9A1, SLC9A2, SLC9A5, SLC9A7P1, SLC9A8, SLC9B1, SLC9B2,
SLC9D1, SLCO2B1, SLCO4A1, SLEAR, SLIRP, SLITRK6, SLK, SLTM, SLX4, SLX4IP, SLX9, SMAD1, SMAD2, SMAD4, SMAD5, SMAD6, SMAD7, SMAGP, SMAP2, SMARCA2, SMARCA4, SMARCC1, SMARCD1, SMARCD2, SMARCD3,
SMC4, SMCHD1, SMCO4, SMG1P1, SMG1P3, SMG1P5, SMG5, SMG6, SMG7, SMG7-AS1, SMG8, SMIM10, SMIM10L2B, SMIM15, SMIM19, SMIM2-AS1, SMIM20, SMIM26, SMIM35, SMIM7, SMKR1, SMO, SMPD2, SMPD4, SMS,
SMURF2, SMYD2, SMYD4, SNAI3-AS1, SNAP29, SNAP47, SNAP91, SNAPC2, SNAPC3, SNAPC4, SNCA, SNCA-AS1, SNCAIP-AS3, SNCG, SND1, SNED1, SNF8, SNHG1, SNHG11, SNHG17, SNHG20, SNHG33, SNHG5, SNHG7, SNHG8,
SNIP1, SNORA13, SNORA24, SNORA57, SNORD101, SNORD118, SNORD12C, SNORD13, SNORD19, SNORD25, SNORD26, SNORD43, SNORD58B, SNORD95, SNPH, SNRK, SNRNP200, SNRNP27, SNRNP48, SNRPA1, SNRPA1-DT, SNRPB, SNRPB2, SNRPC, SNRPD1,
SNRPD3, SNRPE, SNRPF, SNRPF-DT, SNRPG, SNU13, SNX1, SNX10, SNX11, SNX15, SNX16, SNX17, SNX18, SNX19, SNX25, SNX29P2, SNX3, SNX8, SNX9, SOCS2, SOCS3, SOCS3-DT, SOCS5, SOD2, SON,
SORBS1, SORBS2, SORT1, SOS2, SOWAHC, SOX13, SOX2-OT, SP3, SP5, SP6, SP7, SPACA6, SPACA9, SPAG1, SPAG16, SPAG17, SPAG9, SPARC, SPAST, SPATA12, SPATA2, SPATA24, SPATA2L, SPATA33, SPATC1L,
SPC25, SPCS2, SPCS3, SPDYC, SPECC1, SPECC1-DT, SPECC1L, SPEF1, SPEN, SPG11, SPG21, SPHK1, SPHK2, SPI1, SPICE1, SPIDR, SPIN1, SPINDOC, SPINK4, SPINT2, SPIRE2, SPMIP8, SPNS1, SPOCK1, SPOUT1,
SPPL2A, SPRED2, SPRING1, SPRTN, SPRY2, SPRYD3, SPRYD4, SPRYD7, SPSB1, SPSB3, SPTAN1, SPTLC1, SPTSSB, SPTY2D1, SPX, SQLE, SQLE-DT, SQSTM1, SRA1, SRCAP, SRD5A1, SRD5A3, SRD5A3-AS1, SREK1IP1, SRFBP1,
SRGAP1, SRGAP2, SRGAP3, SRGN, SRI, SRP68, SRP72, SRP72P2, SRPK2, SRPRA, SRR, SRRD, SRRM1, SRRM2, SRRM2-AS1, SRRM3, SRRM5, SRRT, SRSF1, SRSF11, SRSF3, SRSF4, SRSF5, SRSF6, SRSF7,
SS18, SS18L1, SSB, SSBP1, SSBP2, SSBP3, SSBP4, SSH1, SSH2, SSNA1, SSR3, SSR4, SSR4P1, SSU72, SSU72-AS1, SSX2IP, ST13, ST20, ST20-MTHFS, ST3GAL3, ST3GAL4, ST6GAL1, ST6GALNAC2, ST6GALNAC6, ST8SIA1,
STAG1, STAG1-DT, STAR, STARD10, STARD4, STARD6, STARD7, STARD9, STAT1, STAT3, STAT5B, STAT6, STAU1, STAU2, STAU2-AS1, STC2, STEAP1, STEAP2, STEAP2-AS1, STEAP4, STEEP1, STIL, STIM2, STIM2-AS1, STIMATE,
STIMATE-MUSTN1, STK10, STK11, STK16, STK3, STK32C, STK38L, STK4, STK4-DT, STKLD1, STMN3, STMN4, STMP1, STN1, STOML1, STOML2, STON1-GTF2A1L, STOX1, STPG1, STRADB, STRBP, STRN, STRN4, STUB1, STUB1-DT,
STX11, STX12, STX16, STX16-NPEPL1, STX18, STX18-AS1, STX19, STX1A, STX3, STX6, STXBP1, STXBP5, STYK1, STYX, STYXL1, SUCLA2, SUCLA2-AS1, SUCO, SUDS3, SUFU, SUGCT, SUGP2, SULF1, SULF2, SUMF2,
SUMO1, SUMO2, SUMO3, SUN2, SUPT4H1, SUPT5H, SUPT7L, SUPV3L1, SURF1, SURF2, SURF4, SUSD4, SUV39H1, SV2C, SVIL, SVIL-AS1, SVOP, SYAP1, SYBU, SYCP2, SYDE2, SYF2, SYK, SYMPK, SYN1,
SYN2, SYNCRIP, SYNE1, SYNE2, SYNE3-AS1, SYNGAP1, SYNGR3, SYNJ2, SYNJ2BP, SYNJ2BP-COX16, SYNPO2, SYNRG, SYP, SYPL1, SYT10, SYT11, SYT17, SYT3, SYT7, SYT8, SYT9, SYTL1, SYTL2, SYTL5, SZRD1,
TAB2, TACC1, TACC2, TACC3, TACO1, TACR1, TACR1-AS1, TACR2, TADA2A, TADA2B, TAF11, TAF12, TAF13, TAF1B, TAF3, TAF4, TAF5L, TAF6L, TAF9, TAFA2, TAL2, TALDO1, TANC1, TANGO2, TANGO6,
TAOK2, TAOK3, TAP1, TAP2, TAPT1, TARBP1, TARDBPP2, TARS1, TARS2, TASOR2, TASP1, TATDN3, TAX1BP1-AS1, TAX1BP3, TBC1D13, TBC1D16, TBC1D19, TBC1D2, TBC1D22A, TBC1D24, TBC1D25, TBC1D2B, TBC1D31, TBC1D32, TBC1D4,
TBC1D5, TBC1D8, TBC1D9B, TBCB, TBCCD1, TBCD, TBCEL, TBK1, TBKBP1, TBL1X, TBL2, TBL3, TBP, TBPL1, TCEA1, TCEA2, TCF12, TCF15, TCF19, TCF25, TCF7, TCFL5, TCHHL1, TCP11L2, TCTN1,
TCTN3, TDP1, TDP2, TDRD3, TDRD5, TDRD7, TEAD1, TEAD4, TEC, TECPR1, TECPR2, TECR, TEDC1, TEDC2, TEF, TEFM, TENT2, TENT4A, TENT4B, TENT5A, TENT5C, TERF1, TERF2, TES, TESC,
TESK2, TESMIN, TET3, TEX14, TEX2, TEX264, TEX30, TEX9, TFAM, TFAP2C, TFB2M, TFCP2L1, TFDP1, TFEB, TFF1, TFIP11, TFIP11-DT, TFPT, TFR2, TFRC, TGFA, TGFB3, TGFBI, TGFBR1, TGIF1,
TGILR, TGM1, TGOLN2, TGS1, THADA, THAP1, THAP10, THAP12, THAP3, THAP4, THAP6, THAP7, THBS3-AS1, THBS4, THEM4, THEM6, THOC1, THOC3, THOC6, THRAP3, THSD4, THTPA, THUMPD1, THUMPD3, THUMPD3-AS1,
TIALD, TICAM1, TIFA, TIGAR, TIGD1, TIGD2, TIGD3, TIGD4, TIGD5, TIMM21, TIMM23, TIMM23B, TIMM29, TIMM44, TIMM50, TIMM9, TIPARP, TIPE1, TIPIN, TJAP1, TJP1, TJP2, TK1, TK2, TKFC,
TLCD1, TLCD2, TLCD3A, TLCD3B, TLE3, TLE6, TLK1, TLL2, TLN2, TLNRD1, TLR1, TLR5, TLR6, TM2D2, TM4SF19, TM4SF19-AS1, TM4SF4, TM7SF2, TM9SF4, TMA16, TMBIM1, TMBIM4, TMBIM6, TMC1, TMC4,
TMC6, TMC7, TMC8, TMCO1, TMED1, TMED2, TMED3, TMED4, TMED7, TMED7-TICAM2, TMEFF2, TMEM101, TMEM105, TMEM106C, TMEM114, TMEM117, TMEM120A, TMEM121, TMEM125, TMEM126A, TMEM126B, TMEM127, TMEM128, TMEM129, TMEM130,
TMEM131, TMEM135, TMEM141, TMEM144, TMEM14A, TMEM14B, TMEM14B-DT, TMEM14C, TMEM150A, TMEM154, TMEM161A, TMEM161B, TMEM161B-DT, TMEM165, TMEM167B, TMEM169, TMEM170A, TMEM170B, TMEM177, TMEM179, TMEM179B, TMEM181, TMEM183A, TMEM185B, TMEM187,
TMEM191A, TMEM198, TMEM198B, TMEM200A, TMEM201, TMEM203, TMEM208, TMEM210, TMEM218, TMEM222, TMEM230, TMEM231, TMEM234, TMEM238L, TMEM242, TMEM248, TMEM250, TMEM26, TMEM260, TMEM265, TMEM38A, TMEM38B, TMEM39A, TMEM41A, TMEM44,
TMEM45A, TMEM50A, TMEM60, TMEM62, TMEM65, TMEM67, TMEM68, TMEM69, TMEM70, TMEM79, TMEM80, TMEM82, TMEM87A, TMEM87B, TMEM9, TMEM94, TMEM97, TMIGD3, TMOD2, TMOD3, TMPO, TMPRSS11F, TMPRSS13, TMPRSS3, TMPRSS4,
TMT1B, TMTC2, TMTC3, TMTC4, TMX2, TMX2-CTNND1, TMX4, TNFAIP8, TNFRSF10C, TNFRSF19, TNFRSF1B, TNFRSF8, TNFSF12, TNFSF12-TNFSF13, TNIP2, TNNT1, TNPO1, TNPO2, TNPO3, TNRC18, TNRC6A, TNRC6B, TNRC6C, TNRC6C-AS1, TNS1,
TNS2, TNS2-AS1, TNS3, TOB1, TOB1-AS1, TOB2, TOE1, TOM1L1, TOMM20L, TOMM22, TOMM40L, TOMM5, TOMM6, TOP1, TOP2B, TOP3B, TOP6BL, TOPBP1, TOR1A, TOR1AIP1, TOR1AIP2, TOR1B, TOR3A, TOX4, TP53,
TP53BP2, TP53I3, TP73, TPCN1, TPD52, TPD52L1, TPD52L2, TPH2, TPI1, TPI1P2, TPK1, TPM1, TPM4, TPMT, TPP2, TPPP, TPR, TPRG1, TPRKB, TPRN, TPT1, TPTE2-AS1, TPTEP1, TRA2B, TRABD2B,
TRADD, TRAF2, TRAF3IP2, TRAF4, TRAJ23, TRAJ7, TRAK1, TRAK2, TRAM1, TRAM2, TRAM2-AS1, TRAPPC10, TRAPPC12, TRAPPC13, TRAPPC14, TRAPPC2, TRAPPC6B, TRAPPC9, TRAV12-2, TRAV13-2, TRAV8-2, TRBV13, TRDMT1, TREX2, TRG-AS1,
TRGV1, TRGV3, TRGV5, TRGV5P, TRGV7, TRGV9, TRIAP1, TRIB1, TRIB3, TRIM11, TRIM15, TRIM2, TRIM24, TRIM28, TRIM3, TRIM32, TRIM36, TRIM37, TRIM41, TRIM45, TRIM46, TRIM47, TRIM52, TRIM6, TRIM6-TRIM34,
TRIM62, TRIM65, TRIM67, TRIM8, TRIM9, TRIO, TRIP10, TRIP12, TRIP4, TRIR, TRMT1, TRMT10C, TRMT112, TRMT44, TRMT5, TRMT6, TRMT61B, TRMT9B, TRMU, TRNT1, TRPA1, TRPM4, TRPM7, TRPS1, TRPV2,
TRPV3, TRUB2, TSC1, TSC22D1, TSC22D3, TSC22D4, TSEN15, TSEN2, TSEN34, TSEN54, TSFM, TSGA10, TSHR, TSHZ2, TSLIG1, TSLIG2, TSLIG3B, TSN, TSPAN10, TSPAN13, TSPAN17, TSPAN3, TSPAN32, TSPAN4, TSPAN5,
TSPAN9, TSPOAP1, TSPOAP1-AS1, TSR1, TSR2, TSR3, TSSC4, TSSK3, TTBK1, TTBK2, TTC1, TTC13, TTC19, TTC21A, TTC21B, TTC23, TTC23L, TTC23L-AS1, TTC3, TTC31, TTC34, TTC39A, TTC4, TTC5, TTC7A,
TTC7B, TTC8, TTC9B, TTC9C, TTI1, TTI2, TTK, TTL, TTLL1, TTLL11, TTLL12, TTLL13, TTLL4, TTLL5, TTYH3, TUBA1A, TUBA1B, TUBAP10, TUBB, TUBB3, TUBB4B, TUBB8, TUBE1, TUBGCP3, TUBGCP5,
TUBGCP6, TUFM, TULP4, TUSC2, TUT1, TUT4, TUT7, TVP23B, TWSG1-DT, TXK, TXLNA, TXNDC11, TXNDC12, TXNDC15, TXNDC16, TXNDC17, TXNDC9, TXNIP, TXNL1, TXNL4A, TXNL4B, TXNRD1, TXNRD2, TYK2, TYMS,
TYW1B, TYW2, TYW5, U2SURP, U2SURP-AS1, UBA1, UBA2, UBA5, UBA52, UBA6, UBA6-DT, UBAC1, UBAC2, UBAC2-AS1, UBALD1, UBALD2, UBAP2L, UBASH3A, UBB, UBC, UBE2B, UBE2D1, UBE2D3, UBE2F, UBE2F-SCLY,
UBE2G1, UBE2I, UBE2J1, UBE2L5, UBE2M, UBE2O, UBE2Q1, UBE2Q2, UBE2Q2P6, UBE2S, UBE2V1, UBE2V1P4, UBE2W, UBE2Z, UBE3B, UBE3C, UBE3D, UBE4A, UBIAD1, UBN1, UBOX5, UBP1, UBR5, UBTF, UBXN1,
UBXN10, UBXN2A, UBXN2B, UBXN4, UCA1, UCHL5, UEVLD, UFC1, UFD1-AS1, UFSP1, UFSP2, UGCG, UGGT1, UGGT2, UHRF2, UIMC1, ULBP1, ULK2, ULK3, ULK4, UMODL1, UMPS, UNC119B, UNC13B, UNC13D,
UNC50, UNC5B, UNC5B-AS1, UNK, UNKL, UNKL-AS1, UPF1, UPP2, UQCC4, UQCC6, UQCR11, UQCRC1, URB1, URB2, URI1, UROS, USB1, USF2, USP10, USP12, USP14, USP15, USP2, USP2-AS1, USP20,
USP21, USP22, USP25, USP27X, USP27X-DT, USP3, USP30, USP31, USP32, USP34, USP34-DT, USP36, USP37, USP38, USP39, USP4, USP40, USP42, USP43, USP46, USP48, USP53, USP54, USP7, USPL1,
UTP14A, UTP15, UTP3, UTP4, UTRN, UVSSA, UXS1, VAC14, VAMP2, VAMP4, VAMP8, VANGL1, VANGL2, VAPA, VAPB, VARS1, VARS2, VASN, VASP, VAT1, VAV3, VCP, VCPKMT, VDAC2, VDAC3,
VEGFB, VEPH1, VEZF1, VEZT, VGF, VGLL4, VHL, VILL, VIM, VIPR1, VIRMA, VIRMA-DT, VKORC1L1, VLDLR, VLDLR-AS1, VMA12, VMA21, VMP1, VOPP1, VPS11, VPS13B, VPS13B-DT, VPS13D, VPS25, VPS28,
VPS33B, VPS33B-DT, VPS36, VPS37A, VPS37C, VPS37D, VPS45, VPS4A, VPS50, VPS51, VPS52, VPS72, VPS9D1, VRK2, VRTN, VSIG10L, VSIR, VSTM2A, VSTM2L, VTA1, VTCN1, VTI1A, VTN, VTRNA1-1, VTRNA1-2,
VWA1, VWA3B, VWA7, VWA8, VWA8-AS1, VWC2L, WAC, WARS1, WASH3P, WASH6P, WASHC2A, WASHC2C, WASHC2FP, WASHC5, WASL, WASL-DT, WBP2, WDFY1, WDPCP, WDR1, WDR11, WDR11-DT, WDR12, WDR18, WDR24,
WDR25, WDR31, WDR35, WDR35-DT, WDR36, WDR37, WDR41, WDR43, WDR45, WDR45B, WDR47, WDR53, WDR54, WDR62, WDR7, WDR70, WDR74, WDR76, WDR77, WDR83, WDR83OS, WDR91, WDR97, WDTC1, WEE2-AS1,
WHRN, WIPI1, WIZ, WNT1, WNT10A, WNT11, WNT7B, WRAP53, WRAP73, WRN, WRNIP1, WSB2, WSCD2, WT1, WT1-AS, WTAP, WWC1, WWC2, WWC2-AS1, WWC3, WWOX, WWP1, WWP2, WWTR1, WWTR1-AS1,
XAB2, XBP1, XKR4-AS1, XKR9, XPC, XPNPEP1, XPNPEP3, XPO4, XPO5, XPO6, XPO7, XPOTP1, XRCC1, XRCC5, XRRA1, XTBD1, XXYLT1, XYLB, XYLT1, YAE1, YAE1-DT, YAF2, YARS1, YBEY, YDJC,
YEATS4, YIF1A, YIF1B, YIPF2, YIPF6, YIPF7, YJU2, YJU2B, YME1L1, YOD1, YPEL1, YPEL4, YPEL5, YTHDC2, YTHDF2, YWHAE, YWHAH, YWHAQ, YWHAZ, YY1, YY1AP1, Y_RNA, Z82214.1, Z82244.2, Z93930.2,
Z93930.3, Z94721.1, Z98752.4, Z99943.1, ZBBX, ZBED4, ZBED5, ZBED5-AS1, ZBED6, ZBED8, ZBED8L, ZBTB1, ZBTB12, ZBTB14, ZBTB20, ZBTB21, ZBTB22, ZBTB25, ZBTB32, ZBTB33, ZBTB35, ZBTB37, ZBTB38, ZBTB4, ZBTB41,
ZBTB44, ZBTB44-DT, ZBTB45, ZBTB49, ZBTB9, ZC3H11A, ZC3H12A, ZC3H13, ZC3H14, ZC3H15, ZC3H18, ZC3H7B, ZC3HC1, ZCCHC14, ZCCHC2, ZCCHC24, ZCCHC4, ZCRB1, ZDHHC1, ZDHHC12, ZDHHC17, ZDHHC21, ZDHHC23, ZDHHC24, ZDHHC4,
ZDHHC5, ZDHHC6, ZDHHC7, ZEB1, ZEB1-AS1, ZEB2, ZEB2-AS1, ZER1, ZFAND1, ZFAND2A, ZFAND2A-DT, ZFAND2B, ZFAND4, ZFAND5, ZFAND6, ZFAS1, ZFAT, ZFP1, ZFP14, ZFP30, ZFP36, ZFP36L1, ZFP62, ZFP69B, ZFPL1,
ZFPM1, ZFPM2, ZFR, ZFTA, ZFTRAF1, ZFX, ZFX-AS1, ZFYVE1, ZFYVE21, ZFYVE26, ZFYVE28, ZFYVE9, ZG16B, ZGPAT, ZGRF1, ZHX3, ZIC2, ZIC3, ZKSCAN1, ZKSCAN2, ZKSCAN4, ZKSCAN5, ZKSCAN8, ZMIZ1, ZMIZ1-AS1,
ZMIZ2, ZMPSTE24, ZMYM5, ZMYM6, ZMYND11, ZMYND12, ZMYND19, ZMYND8, ZNF10, ZNF107, ZNF112, ZNF133, ZNF141, ZNF142, ZNF143, ZNF143-AS1, ZNF148, ZNF155, ZNF16, ZNF165, ZNF175, ZNF18, ZNF180, ZNF184, ZNF189,
ZNF195, ZNF20, ZNF202, ZNF205, ZNF212, ZNF213-AS1, ZNF217, ZNF219, ZNF221, ZNF223, ZNF227, ZNF23, ZNF233, ZNF248, ZNF250, ZNF26, ZNF263, ZNF268, ZNF274, ZNF276, ZNF277, ZNF280B, ZNF280D, ZNF282, ZNF286A,
ZNF286B, ZNF287, ZNF292, ZNF3, ZNF318, ZNF319, ZNF320, ZNF321P, ZNF329, ZNF337-AS1, ZNF341-AS1, ZNF354A, ZNF354B, ZNF358, ZNF367, ZNF385A, ZNF394, ZNF395, ZNF398, ZNF408, ZNF410, ZNF419, ZNF420, ZNF423, ZNF433,
ZNF433-AS1, ZNF44, ZNF444, ZNF445, ZNF446, ZNF451, ZNF461, ZNF467, ZNF48, ZNF487, ZNF490, ZNF493, ZNF496, ZNF501, ZNF503, ZNF503-AS2, ZNF510, ZNF511, ZNF512B, ZNF514, ZNF521, ZNF529, ZNF529-AS1, ZNF536, ZNF558,
ZNF561, ZNF561-AS1, ZNF569, ZNF57, ZNF570, ZNF572, ZNF574, ZNF576, ZNF579, ZNF580, ZNF581, ZNF584, ZNF589, ZNF593, ZNF596, ZNF598, ZNF599, ZNF608, ZNF609, ZNF621, ZNF638, ZNF639, ZNF646, ZNF649, ZNF652,
ZNF652-AS1, ZNF664, ZNF668, ZNF670, ZNF670-ZNF695, ZNF671, ZNF674, ZNF674-AS1, ZNF680, ZNF692, ZNF692-DT, ZNF696, ZNF697, ZNF7, ZNF703, ZNF714, ZNF721, ZNF74, ZNF740, ZNF746, ZNF750, ZNF76, ZNF767P, ZNF768, ZNF770,
ZNF771, ZNF773, ZNF778, ZNF778-DT, ZNF781, ZNF785, ZNF786, ZNF787, ZNF79, ZNF791, ZNF821, ZNF827, ZNF83, ZNF839, ZNF84, ZNF84-DT, ZNF843, ZNF860, ZNF862, ZNF888, ZNF891, ZNF892, ZNF92, ZNFX1, ZNHIT1,
ZNHIT2, ZNHIT3, ZNRD2, ZNRF1, ZNRF2, ZP2, ZSCAN12, ZSCAN16-AS1, ZSCAN31, ZSCAN9, ZSWIM6, ZSWIM7, ZSWIM9, ZWINT, ZXDC, ZYX, ZZZ3
